Relations of Homo sapiens YWHAZ in curated interaction databases, through Pathway Commons (part 1 of 2)

YWHAZ interacts with AAK1 (IntAct/BioGRID) [PMID 36931259]; AANAT (BIND/IntAct/BioGRID/HPRD) [PMID 11336675, 15644438]; AAR2 (BioGRID) [PMID 28515276]; AARS1 (IntAct) [PMID 15161933]; AASS (IntAct/BioGRID) [PMID 36931259]; ABHD10 (DIP) [PMID 26455799]; ABI1 (IntAct/BioGRID) [PMID 36931259]; ABI2 (IntAct/BioGRID) [PMID 28514442, 33961781, 35271311]; ABL1 (IntAct/BioGRID/HPRD) [PMID 15696159, 16888623, 25852190, 35271311, 36736316, 36931259]; ABL2 (IntAct/BioGRID) [PMID 36736316, 36931259]; ABLIM1 (IntAct/BioGRID) [PMID 28514442, 33961781, 35271311, 36931259]; ACE2 (BioGRID) [PMID 36584595]; ACSL4 (IntAct) [PMID 15161933]; ACTA2 (IntAct) [PMID 20618440]; ACTB (IntAct/HPRD) [PMID 11563969, 15161933, 16049941, 20618440]; ACTC1 (BioGRID) [PMID 30890647]; ACTG1 (IntAct/BioGRID) [PMID 20618440, 35831314]; ACTN2 (IntAct) [PMID 16959763, 20618440]; ACTN3 (IntAct) [PMID 20618440]; ACTN4 (IntAct) [PMID 15161933]; ACTR2 (BioGRID) [PMID 35271311]; ADAM22 (IntAct/HPRD) [PMID 12589811, 16868027]; ADAM23 (IntAct) [PMID 12589811]; ADIPOR2 (BioGRID) [PMID 35993436]; ADORA3 (BioGRID) [PMID 15324660].
YWHAZ interacts with ADRA2A (HPRD) [PMID 10224112]; ADRA2B (HPRD) [PMID 10224112]; ADRA2C (HPRD) [PMID 10224112]; ADSL (BioGRID) [PMID 27684187]; ADSS1 (IntAct) [PMID 15161933]; AFDN (IntAct/BioGRID) [PMID 15161933, 35271311, 36931259]; AGAP1 (BioGRID) [PMID 35271311]; AGO2 (BioGRID) [PMID 25681748]; AGR2 (BioGRID) [PMID 30575818, 31436131]; AHCY (IntAct) [PMID 15161933]; AHNAK (IntAct) [PMID 15161933]; AIFM1 (DIP) [PMID 26455799]; AIMP2 (BioGRID) [PMID 35546148]; AJUBA (BioGRID) [PMID 15778465]; AK5 (IntAct) [PMID 16959763]; AKAP11 (IntAct/BioGRID) [PMID 36931259]; AKAP13 (IntAct/BioGRID/HPRD) [PMID 15161933, 15229649, 25266655, 28514442, 33961781, 35271311 and 1 more]; AKAP8 (IntAct/BioGRID) [PMID 36931259]; AKT1 (BIND/BioGRID/HPRD) [PMID 11956222, 16027165]; AKT1S1 (IntAct/BioGRID) [PMID 15161933, 17277771, 35271311]; ALDH1B1 (BioGRID) [PMID 31536960]; ALDH2 (BioGRID) [PMID 31536960]; ALDH3A2 (BioGRID) [PMID 35271311]; ALDH9A1 (BioGRID) [PMID 31536960]; ALDOA (IntAct) [PMID 15161933].
YWHAZ interacts with ALS2 (IntAct/BioGRID) [PMID 28514442, 33961781, 35271311, 36931259]; AMOTL1 (BioGRID) [PMID 35271311]; AMPD2 (IntAct/BioGRID) [PMID 36931259]; ANKRD17 (IntAct/BioGRID) [PMID 36931259]; ANKRD18A (IntAct) [PMID 20618440]; ANKRD26 (IntAct/BioGRID) [PMID 36931259]; ANKRD27 (BioGRID) [PMID 35271311]; ANKRD34A (BioGRID) [PMID 35271311]; ANKRD34B (BioGRID) [PMID 35271311]; ANKRD40 (BioGRID) [PMID 35271311]; ANKRD55 (IntAct/BioGRID) [PMID 28514442, 31620119]; ANKS1A (IntAct/BioGRID) [PMID 28514442, 33961781, 35271311, 36931259]; ANXA1 (IntAct) [PMID 15161933]; ANXA2 (IntAct) [PMID 15161933]; AP3B1 (IntAct/BioGRID) [PMID 26496610]; APBB1 (HPRD) [PMID 16049941]; APC (IntAct/BioGRID) [PMID 15161933, 35271311]; APOE (BioGRID) [PMID 27684187]; APP (IntAct/BioGRID/HPRD) [PMID 16049941, 21832049]; APPL1 (BioGRID) [PMID 35271311]; AR (BioGRID) [PMID 32814769]; ARAF (IntAct/BioGRID) [PMID 19933840, 20052757, 20936779, 25266655, 25852190, 28205554 and 5 more]; ARAP2 (IntAct/BioGRID) [PMID 36931259]; ARF5 (BioGRID) [PMID 29530978]; ARHGAP19 (IntAct/BioGRID) [PMID 36931259].
YWHAZ interacts with ARHGAP21 (IntAct/BioGRID) [PMID 15161933, 28514442, 33961781, 35271311, 36931259]; ARHGAP29 (BioGRID) [PMID 35271311]; ARHGAP32 (IntAct/BioGRID) [PMID 35271311, 36931259]; ARHGEF16 (IntAct/BioGRID) [PMID 15161933, 28514442, 33961781, 36931259]; ARHGEF18 (BioGRID) [PMID 35271311]; ARHGEF2 (IntAct/BioGRID) [PMID 14970201, 15161933, 22072711, 28514442, 33961781, 35271311 and 1 more]; ARHGEF28 (IntAct/BioGRID) [PMID 36931259]; ARHGEF4 (IntAct/BioGRID) [PMID 33961781, 36931259]; ARHGEF5 (IntAct/BioGRID) [PMID 36931259]; ARID3B (BioGRID) [PMID 35271311]; ARL1 (BioGRID) [PMID 35271311]; ARL14EP (BioGRID) [PMID 35271311]; ARL2 (BioGRID) [PMID 35271311]; ARL2BP (DIP/BioGRID) [PMID 26455799, 35271311]; ARL3 (IntAct/DIP/BioGRID) [PMID 26455799, 35271311]; ARL6 (BioGRID) [PMID 35271311]; ARL6IP1 (IntAct) [PMID 15161933]; ARL6IP5 (BioGRID) [PMID 35271311]; ARL6IP6 (BioGRID) [PMID 35271311]; ARL8A (BioGRID) [PMID 35271311]; ARL8B (BioGRID) [PMID 35271311]; ARPC3 (BioGRID) [PMID 35271311]; ARPC4 (BioGRID) [PMID 29530978]; ARRB1 (IntAct/BioGRID) [PMID 17620599]; ASS1 (IntAct) [PMID 15161933].
YWHAZ interacts with ASXL1 (BioGRID) [PMID 36180891]; ASXL2 (BioGRID) [PMID 36180891]; ASXL3 (BioGRID) [PMID 36180891]; ATAT1 (IntAct/BioGRID) [PMID 28514442, 33961781, 36931259]; ATF1 (BioGRID) [PMID 25192599]; ATF2 (IntAct) [PMID 22304920]; ATG13 (BioGRID) [PMID 36931259]; ATG16L1 (BioGRID) [PMID 30196744]; ATG9A (IntAct/BioGRID) [PMID 25266655, 25770209, 28514442, 33961781]; ATL2 (IntAct/BioGRID) [PMID 15161933, 35271311]; ATL3 (IntAct) [PMID 15161933]; ATM (IntAct/BioGRID) [PMID 30021884]; ATP1A1 (BioGRID) [PMID 35681168]; ATP2B1 (IntAct/BioGRID) [PMID 36931259]; ATP5F1A (IntAct/BioGRID/HPRD) [PMID 15161933, 15324660, 20618440]; ATP5F1B (IntAct) [PMID 15161933, 20618440]; ATXN1 (IntAct/BioGRID/HPRD) [PMID 12757707, 20037628, 25959826, 32814053, 35271311, 36931259]; ATXN2L (BioGRID) [PMID 36931259]; AXL (BioGRID) [PMID 36736316]; B4GALT7 (IntAct/BioGRID) [PMID 26496610]; BAD (IntAct/BioGRID/HPRD) [PMID 11410287, 11526496, 11697890, 17389761, 19427857, 19667065 and 10 more]; BAG3 (BioGRID) [PMID 23824909]; BAG5 (BioGRID) [PMID 32850835]; BAIAP2 (IntAct/BioGRID/HPRD) [PMID 14676191, 14970201, 19933840, 25266655, 28514442, 33961781 and 2 more]; BAIAP2L1 (BioGRID) [PMID 35271311].
YWHAZ interacts with BANK1 (IntAct) [PMID 20618440]; BAP1 (BioGRID) [PMID 29686263, 32509391, 35446349]; BARD1 (BioGRID) [PMID 22990118]; BCAP31 (IntAct) [PMID 15161933]; BCAR1 (BioGRID/HPRD) [PMID 10026197, 35271311, 36931259]; BCR (IntAct/BioGRID/HPRD) [PMID 7939633, 35271311, 36931259]; BDP1 (IntAct/BioGRID) [PMID 26496610]; BIN1 (BioGRID) [PMID 35271311]; BLTP3B (IntAct/BioGRID) [PMID 26496610, 35271311, 36931259]; BMI1 (IntAct) [PMID 34316702]; BNIP5 (BioGRID) [PMID 33961781]; BORCS5 (IntAct/BioGRID) [PMID 36931259]; BRAF (IntAct/BioGRID/HPRD) [PMID 8668348, 15161933, 15324660, 17353931, 17979178, 26496610 and 9 more]; BRCA1 (BioGRID) [PMID 22990118, 26831064]; BRD1 (IntAct/BioGRID) [PMID 27142060, 36931259]; BRD4 (BioGRID) [PMID 19766566]; BSPRY (HPRD) [PMID 12615066]; BTF3 (BioGRID) [PMID 33644029]; BTRC (BioGRID) [PMID 25900982, 36199071]; C2orf49 (IntAct/BioGRID) [PMID 28514442, 33961781]; C6orf132 (IntAct/BioGRID) [PMID 36931259]; CACNA1S (IntAct) [PMID 20618440]; CAD (IntAct/BioGRID) [PMID 15161933, 35271311]; CALM1 (BioGRID) [PMID 35271311]; CALM2 (IntAct/BioGRID) [PMID 15161933, 20618440, 35271311].
YWHAZ interacts with CALM3 (BioGRID) [PMID 35271311]; CALR (IntAct) [PMID 15161933]; CAMK2G (BioGRID) [PMID 35271311]; CAMSAP1 (IntAct/BioGRID) [PMID 35271311, 36931259]; CAMSAP2 (IntAct/BioGRID) [PMID 35271311, 36931259]; CAMSAP3 (BioGRID) [PMID 35271311, 36931259]; CAND1 (IntAct) [PMID 15161933]; CAPNS1 (BioGRID) [PMID 22863883]; CAPZB (BioGRID) [PMID 35271311]; CARMIL2 (IntAct/BioGRID) [PMID 36931259]; CBARP (IntAct/BioGRID) [PMID 28514442, 33961781, 36931259]; CBL (BIND/IntAct/BioGRID/HPRD) [PMID 9367879, 9632690, 11697890, 20618440, 35271311, 36931259]; CBLL1 (IntAct) [PMID 15161933]; CBX4 (IntAct/BioGRID) [PMID 21282530, 36931259]; CBY1 (IntAct/BioGRID) [PMID 18573912, 19940019, 28514442, 33961781]; CCAR2 (BioGRID) [PMID 32152128]; CCDC125 (IntAct/BioGRID) [PMID 29530978, 32296183]; CCDC134 (BioGRID) [PMID 35271311]; CCDC18 (IntAct/BioGRID) [PMID 36931259]; CCDC6 (IntAct/BioGRID) [PMID 36931259]; CCDC8 (IntAct/BioGRID) [PMID 36931259]; CCDC85C (IntAct/BioGRID) [PMID 36931259]; CCDC88A (IntAct/BioGRID) [PMID 35271311, 36931259]; CCDC88C (IntAct/BioGRID) [PMID 36931259]; CCNF (BioGRID) [PMID 33729478, 36114006].
YWHAZ interacts with CCNY (BioGRID) [PMID 35271311]; CCP110 (BioGRID) [PMID 36931259]; CCSER1 (IntAct/BioGRID) [PMID 36931259]; CCSER2 (IntAct/BioGRID) [PMID 36931259]; CCT2 (IntAct) [PMID 15161933]; CCT3 (IntAct) [PMID 15161933]; CCT4 (IntAct) [PMID 15161933]; CCT6A (IntAct) [PMID 15161933]; CCT7 (IntAct) [PMID 15161933]; CCT8 (IntAct) [PMID 15161933]; CD247 (IntAct) [PMID 24502978]; CD28 (BioGRID) [PMID 33961781]; CD74 (IntAct/BioGRID) [PMID 30833792]; CDC14A (IntAct/BioGRID) [PMID 36931259]; CDC25A (IntAct/BioGRID/HPRD) [PMID 11912208, 15161933, 27432908, 28514442, 35271311]; CDC25B (BIND/IntAct/BioGRID/HPRD) [PMID 10713667, 12764136, 12766774, 15629715, 16672277, 26496610 and 4 more]; CDC25C (IntAct/BioGRID/HPRD) [PMID 10681541, 10864927, 15161933, 15791647, 27880917, 35271311]; CDC37 (BioGRID) [PMID 35831314]; CDC42 (HPRD) [PMID 14676191]; CDC42BPA (IntAct/BioGRID) [PMID 35271311, 36931259]; CDC42BPG (BioGRID) [PMID 35271311]; CDC42EP1 (IntAct/BioGRID) [PMID 36931259]; CDC5L (IntAct/BioGRID) [PMID 17043677, 31413325]; CDC73 (BioGRID) [PMID 27462432]; CDCA7 (IntAct/BioGRID) [PMID 26186194, 28514442, 33961781].
YWHAZ interacts with CDH1 (BioGRID) [PMID 25468996]; CDK11B (BioGRID) [PMID 15883043]; CDK14 (IntAct/BioGRID) [PMID 36931259]; CDK16 (IntAct/BioGRID/HPRD) [PMID 9197417, 12154078, 25852190, 35271311]; CDK17 (IntAct/BioGRID/HPRD) [PMID 15161933, 28514442, 33961781, 35271311, 36931259]; CDK18 (IntAct/BioGRID) [PMID 15161933, 33961781, 35271311, 36931259]; CDK2 (BioGRID) [PMID 21319273]; CDK5RAP2 (IntAct) [PMID 35709258]; CDK7 (BioGRID) [PMID 36042349]; CDKN1B (BioGRID) [PMID 15057270]; CDR2 (IntAct/BioGRID) [PMID 36931259]; CDR2L (IntAct/BioGRID) [PMID 33961781, 36931259]; CENATAC (IntAct/BioGRID) [PMID 26496610]; CENPJ (BioGRID/HPRD) [PMID 16516142, 20936779, 35271311]; CEP112 (IntAct/BioGRID) [PMID 28514442, 33961781, 36931259]; CEP126 (IntAct/BioGRID/HPRD) [PMID 16169070]; CEP131 (IntAct/BioGRID) [PMID 26616734, 36931259]; CEP162 (BioGRID) [PMID 36931259]; CEP170 (IntAct/BioGRID) [PMID 15161933, 35271311, 36931259]; CEP170B (IntAct/BioGRID) [PMID 35271311, 36931259]; CEP192 (IntAct/BioGRID) [PMID 36931259]; CEP250 (IntAct) [PMID 20618440]; CEP63 (IntAct) [PMID 35709258]; CEP85L (BioGRID) [PMID 35271311]; CEP89 (IntAct/BioGRID) [PMID 36931259].
YWHAZ interacts with CEP95 (BioGRID) [PMID 36931259]; CFAP36 (DIP) [PMID 26455799]; CFAP410 (IntAct/BioGRID) [PMID 28514442, 33961781, 35271311]; CFL1 (IntAct/HPRD) [PMID 12361576, 15161933]; CFTR (IntAct/BioGRID) [PMID 26618866, 29924966, 31324722, 36012204]; CGN (IntAct/BioGRID) [PMID 15161933, 28514442, 33961781, 35271311, 36931259]; CGNL1 (IntAct/BioGRID) [PMID 20936779, 36931259]; CHAF1A (BioGRID) [PMID 20936779, 21209461, 35271311]; CHAF1B (BioGRID) [PMID 35271311]; CHEK1 (IntAct) [PMID 20639859]; CHMP4C (BioGRID) [PMID 31586073]; CIC (IntAct/BioGRID) [PMID 15161933, 29844126, 36931259]; CIMIP4 (IntAct/BioGRID) [PMID 28514442]; CKAP5 (BioGRID) [PMID 35831314]; CKMT1A (IntAct) [PMID 15161933]; CKMT1B (IntAct) [PMID 15161933]; CLASP1 (IntAct/BioGRID) [PMID 28514442, 33961781, 35271311, 36931259]; CLASP2 (IntAct/BioGRID) [PMID 28514442, 33961781, 35271311, 36931259]; CLIC4 (HPRD) [PMID 11563969]; CLIP1 (BioGRID) [PMID 35271311]; CLK3 (IntAct/BioGRID) [PMID 26496610, 28514442, 33961781]; CLTC (IntAct/BioGRID) [PMID 15161933, 35831314]; CMPK1 (IntAct) [PMID 15161933]; CNKSR3 (IntAct/BioGRID) [PMID 36931259]; COBLL1 (BioGRID) [PMID 35271311, 36931259].
YWHAZ interacts with COP1 (BioGRID) [PMID 20843328]; COPB1 (IntAct/BioGRID) [PMID 26496610]; COPE (BioGRID) [PMID 27684187]; COPS4 (IntAct) [PMID 15161933]; COPS5 (IntAct/BioGRID) [PMID 20936779, 21145461]; COPS7B (IntAct/BioGRID) [PMID 26496610]; COQ2 (IntAct/BioGRID) [PMID 29128334]; CPA6 (IntAct/BioGRID) [PMID 30021884]; CPNE1 (IntAct) [PMID 15161933]; CPS1 (IntAct) [PMID 15161933, 20618440]; CRACD (BioGRID) [PMID 33961781]; CRK (IntAct/BioGRID) [PMID 31980649]; CRTC1 (IntAct/BioGRID) [PMID 28514442, 33961781, 35271311, 36931259]; CRTC2 (IntAct/BioGRID/HPRD) [PMID 16306228, 28514442, 33961781, 35271311, 36931259]; CRTC3 (IntAct/BioGRID) [PMID 35271311, 36931259]; CRY1 (BioGRID) [PMID 25756610]; CRYAB (HPRD) [PMID 16049941]; CSE1L (IntAct) [PMID 15161933]; CSF2RB (IntAct/BioGRID/HPRD) [PMID 8278375, 10477722]; CSK (IntAct/BioGRID) [PMID 31980649]; CSNK1A1 (IntAct/HPRD) [PMID 9360956, 12062430]; CSNK1D (BioGRID) [PMID 15003508]; CSNK1E (IntAct/BioGRID) [PMID 36931259]; CSNK1G3 (BioGRID) [PMID 35271311]; CSNK2A2 (BioGRID) [PMID 35271311].
YWHAZ interacts with CTH (IntAct) [PMID 15161933]; CTNNB1 (IntAct/BioGRID) [PMID 15492215, 17287208, 22912335, 27684187]; CTNND1 (IntAct/BioGRID) [PMID 36931259]; CTPS1 (IntAct) [PMID 15161933]; CUL1 (IntAct/BioGRID) [PMID 21145461]; CUL2 (IntAct/BioGRID) [PMID 21145461]; CUL3 (IntAct/BioGRID) [PMID 21145461]; CUL7 (BioGRID) [PMID 24711643]; CWC27 (IntAct/BioGRID) [PMID 26496610]; CWF19L1 (BioGRID) [PMID 35271311]; CXCR2 (IntAct) [PMID 21876773]; CYFIP1 (IntAct/BioGRID/HPRD) [PMID 14676191]; CYFIP2 (IntAct/BioGRID/HPRD) [PMID 14676191, 35831314]; CYLD (IntAct/BioGRID) [PMID 27591049, 35271311, 36931259]; DAB2IP (BioGRID) [PMID 35271311]; DACT1 (IntAct) [PMID 21262972]; DCAF7 (IntAct/BioGRID) [PMID 14676191]; DCD (IntAct) [PMID 17353931]; DCLK1 (IntAct/BioGRID) [PMID 36931259]; DCP1A (IntAct/BioGRID) [PMID 15161933, 35271311, 36931259]; DCP1B (BioGRID) [PMID 35271311]; DCTN1 (BioGRID) [PMID 35271311]; DDB1 (IntAct) [PMID 15161933]; DDIT4 (IntAct/BioGRID) [PMID 18198340, 22001647]; DDRGK1 (BioGRID) [PMID 32807901].
YWHAZ interacts with DDX1 (IntAct) [PMID 15161933]; DDX24 (BioGRID) [PMID 35864588]; DDX3X (IntAct) [PMID 15161933]; DDX6 (BioGRID) [PMID 35271311]; DENND1A (IntAct/BioGRID) [PMID 35271311, 36931259]; DENND1B (IntAct/BioGRID) [PMID 36931259]; DENND2B (IntAct/BioGRID) [PMID 35271311, 36931259]; DENND4A (IntAct/BioGRID) [PMID 15161933, 28514442, 33961781, 35271311, 36931259]; DENND4C (IntAct/BioGRID) [PMID 28514442, 33961781, 35271311, 36931259]; DEPDC1B (BioGRID) [PMID 35271311]; DEPDC5 (BioGRID) [PMID 35271311]; DES (IntAct) [PMID 20618440]; DFFA (IntAct/BioGRID/HPRD) [PMID 15324660, 17353931]; DHX9 (IntAct) [PMID 15161933]; DIABLO (BioGRID) [PMID 31536960]; DISC1 (IntAct/BioGRID) [PMID 17043677, 31413325]; DLD (IntAct/BioGRID) [PMID 29128334]; DLG5 (BioGRID) [PMID 35271311]; DLST (IntAct/BioGRID) [PMID 29128334]; DMTN (IntAct/BioGRID) [PMID 26186194, 28514442, 33961781, 36931259]; DMWD (BioGRID) [PMID 35271311]; DNAAF9 (DIP) [PMID 26455799]; DNAJB4 (IntAct/BioGRID) [PMID 26496610]; DNAJC7 (BioGRID) [PMID 35831314]; DNM1 (HPRD) [PMID 16049941].
YWHAZ interacts with DNM1L (IntAct/BioGRID) [PMID 29128334, 36931259]; DNMBP (BioGRID) [PMID 36931259]; DNMT1 (IntAct/BioGRID) [PMID 15161933, 35271311]; DOCK11 (IntAct/BioGRID) [PMID 28514442, 33961781, 35271311, 36931259]; DOCK7 (IntAct/BioGRID/HPRD) [PMID 14676191, 35271311, 36931259]; DOCK9 (IntAct/BioGRID) [PMID 28514442, 33961781]; DPP8 (IntAct/BioGRID) [PMID 36931259]; DPYSL2 (BioGRID) [PMID 35831314]; DSC2 (IntAct/BioGRID) [PMID 36931259]; DSG2 (IntAct/BioGRID) [PMID 36931259]; DSP (IntAct) [PMID 15161933]; DST (IntAct/BioGRID) [PMID 36931259]; DTL (BioGRID) [PMID 25154416]; DUSP16 (BioGRID) [PMID 28675297]; DYNC1H1 (IntAct/BioGRID) [PMID 15161933, 35271311]; DYNC1LI1 (BioGRID) [PMID 35271311]; DYNLT1 (BioGRID) [PMID 35271311]; DZIP1 (IntAct/BioGRID) [PMID 36931259]; E2F8 (IntAct/BioGRID) [PMID 36931259]; ECHS1 (IntAct/BioGRID) [PMID 15161933, 22863883]; ECT2 (BioGRID) [PMID 22990118]; EDC3 (IntAct/BioGRID) [PMID 15161933, 17353931, 35271311, 36931259]; EEF1A1 (IntAct) [PMID 15161933, 20618440]; EEF1B2 (IntAct) [PMID 15161933]; EEF2 (IntAct) [PMID 15161933].
YWHAZ interacts with EFNB3 (IntAct/BioGRID) [PMID 21988832]; EFTUD2 (BioGRID) [PMID 28515276]; EGFR (BIND/IntAct/BioGRID/HPRD) [PMID 15225635, 15389569, 15657067, 19531499, 23956138, 24658140 and 2 more]; EGLN3 (BioGRID) [PMID 26972000]; EIF3A (IntAct/BioGRID) [PMID 15161933, 20936779]; EIF3F (IntAct) [PMID 15161933]; EIF3I (IntAct/BioGRID) [PMID 36931259]; EIF4A1 (IntAct) [PMID 15161933]; EIF4A3 (IntAct) [PMID 15324660]; EIF4B (IntAct/BioGRID) [PMID 26344197, 36931259]; EIF4E2 (IntAct/BioGRID) [PMID 15161933, 35271311]; EIF4G1 (IntAct) [PMID 15161933]; EIF5 (BioGRID) [PMID 22863883]; ELOA (BioGRID) [PMID 19766566]; EML3 (IntAct/BioGRID) [PMID 28514442, 33961781]; ENO1 (IntAct/BioGRID/HPRD) [PMID 15161933, 15324660, 22658674, 23414517, 31536960]; ENTREP1 (IntAct/BioGRID) [PMID 26186194, 28514442, 33961781, 34927784]; EP300 (BioGRID) [PMID 25770209, 30110629]; EPB41L1 (BioGRID/HPRD) [PMID 16368544, 33961781]; EPB41L2 (IntAct/BioGRID) [PMID 20936779, 28514442, 36931259]; EPB41L3 (IntAct/BioGRID/HPRD) [PMID 15324660, 17353931, 33961781, 36931259]; EPN2 (IntAct/BioGRID) [PMID 28514442, 33961781, 36931259]; EPRS1 (IntAct) [PMID 15161933]; ERBB2 (IntAct/BioGRID) [PMID 31980649]; ERBB3 (IntAct/BioGRID) [PMID 31980649].
YWHAZ interacts with ERBIN (IntAct/BioGRID) [PMID 35271311, 36931259]; ERC1 (IntAct/BioGRID) [PMID 36931259]; ERO1A (BioGRID) [PMID 35831314]; ERP44 (BioGRID) [PMID 22863883]; ERRFI1 (IntAct/BioGRID) [PMID 15778465, 24189400, 28842482, 35271311]; ESR1 (IntAct/BioGRID) [PMID 25604459, 33731348]; ESR2 (BioGRID) [PMID 29509190]; ESYT1 (IntAct/BioGRID) [PMID 15161933, 35271311]; EWSR1 (BioGRID) [PMID 24999758]; EXO1 (BioGRID) [PMID 21533173, 22222486, 35271311]; EXOC2 (BioGRID) [PMID 35271311]; EXOC5 (BioGRID) [PMID 35271311]; EXOC8 (BioGRID) [PMID 35271311]; EXPH5 (IntAct/BioGRID) [PMID 36931259]; EZH2 (BioGRID) [PMID 36517590]; EZR (IntAct) [PMID 15161933]; FAF1 (BioGRID) [PMID 28443643]; FAM117B (IntAct/BioGRID) [PMID 28514442, 33961781, 36931259]; FAM124A (BioGRID) [PMID 33961781]; FAM131B (BioGRID) [PMID 36931259]; FAM13A (IntAct/BioGRID) [PMID 28514442, 33961781, 35271311, 36931259]; FAM13B (BioGRID) [PMID 20936779]; FAM163A (IntAct/BioGRID) [PMID 28514442, 33961781]; FAM171A1 (IntAct/BioGRID) [PMID 36931259]; FAM171A2 (IntAct/BioGRID) [PMID 36931259].
YWHAZ interacts with FAM53B (IntAct/BioGRID) [PMID 28514442, 33961781, 35271311]; FAM53C (IntAct/BioGRID) [PMID 20936779, 28514442, 33961781, 35271311, 36931259]; FAM83B (IntAct/BioGRID) [PMID 35271311, 36931259]; FAM83G (BioGRID) [PMID 35271311]; FAM83H (BioGRID) [PMID 36931259]; FAM86C1P (BioGRID) [PMID 33961781]; FAN1 (BioGRID) [PMID 20603015]; FANCD2 (BioGRID) [PMID 31180492]; FASN (IntAct) [PMID 15161933]; FBXO6 (BioGRID) [PMID 22268729]; FBXW11 (BioGRID) [PMID 25900982]; FBXW7 (BioGRID) [PMID 33658012]; FERMT2 (BioGRID) [PMID 22863883]; FGD6 (IntAct/BioGRID) [PMID 35271311, 36931259]; FGFR2 (IntAct) [PMID 18332103]; FH (BioGRID) [PMID 31536960]; FHOD1 (BioGRID) [PMID 20936779]; FKBP4 (IntAct/BioGRID) [PMID 15161933, 35831314]; FLNA (IntAct) [PMID 15161933]; FN1 (IntAct/BioGRID) [PMID 19738201]; FOLR1 (BioGRID) [PMID 34185411]; FOXK1 (BioGRID) [PMID 36931259]; FOXO1 (IntAct/BioGRID/HPRD) [PMID 11237865, 28205554, 28514442, 33961781, 35271311, 36931259]; FOXO3 (IntAct/BioGRID/HPRD) [PMID 10102273, 11864996, 17389761, 25271362, 28514442, 33961781 and 2 more]; FOXO4 (IntAct/HPRD) [PMID 14690436, 16114898].
YWHAZ interacts with FRMD6 (IntAct/BioGRID) [PMID 28514442, 33961781, 36931259]; FRYL (IntAct/BioGRID) [PMID 28514442, 33961781, 35271311, 36931259]; FSCN1 (IntAct) [PMID 15161933, 20603015]; FSIP2 (IntAct/BioGRID) [PMID 36931259]; FUS (BioGRID) [PMID 25192599]; FZR1 (BioGRID) [PMID 33306668]; G6PD (BioGRID) [PMID 22863883]; GAB1 (IntAct/BioGRID) [PMID 35271311, 36931259]; GAB2 (IntAct/BioGRID) [PMID 19172738, 28514442, 31980649, 33961781, 35271311, 36931259]; GABARAP (IntAct) [PMID 20562859]; GABARAPL1 (IntAct) [PMID 20562859]; GABARAPL2 (IntAct/BioGRID) [PMID 20562859, 21900206]; GABBR1 (HPRD) [PMID 11178869]; GAN (BioGRID) [PMID 35271311]; GAPDH (IntAct) [PMID 15161933]; GAPVD1 (IntAct/BioGRID) [PMID 15161933, 35271311]; GAREM1 (BioGRID) [PMID 33961781]; GARRE1 (IntAct/BioGRID) [PMID 35271311, 36931259]; GARS1 (IntAct) [PMID 15161933]; GBF1 (IntAct/BioGRID) [PMID 31519766, 35271311, 36931259]; GCC2 (BioGRID) [PMID 35271311]; GCH1 (IntAct/BioGRID) [PMID 21988832]; GCN1 (IntAct) [PMID 15161933]; GDI1 (IntAct) [PMID 15161933]; GEM (IntAct/BioGRID) [PMID 30833792].
YWHAZ interacts with GFAP (HPRD) [PMID 16049941]; GIGYF1 (BioGRID) [PMID 35271311]; GIGYF2 (IntAct/BioGRID) [PMID 15161933, 35271311]; GINS4 (BioGRID) [PMID 22863883]; GJA1 (BioGRID) [PMID 17008717]; GLCCI1 (BioGRID) [PMID 35271311]; GLI2 (IntAct) [PMID 25670079]; GP1BA (IntAct/BioGRID/HPRD) [PMID 8631758, 9454760, 10627461, 10887121, 18299448, 19558434 and 1 more]; GP1BB (BioGRID/HPRD) [PMID 8034572, 9454760, 10627461]; GP5 (HPRD) [PMID 9425086]; GPBP1 (BioGRID) [PMID 36931259]; GPBP1L1 (BioGRID) [PMID 35271311]; GPSM3 (IntAct/BioGRID) [PMID 32296183, 33961781]; GRB10 (BioGRID) [PMID 35271311]; GRB2 (IntAct/BioGRID) [PMID 21706016, 31980649]; GRIP1 (IntAct/BioGRID) [PMID 36931259]; GRK5 (BioGRID) [PMID 22952844]; GSK3B (IntAct/BioGRID) [PMID 12551948, 15073173, 17317006]; GSTP1 (BioGRID) [PMID 31536960]; H1-0 (IntAct) [PMID 20618440]; H1-2 (IntAct) [PMID 20618440]; H1-3 (IntAct) [PMID 20618440]; H1-6 (IntAct) [PMID 20618440]; H2AC11 (IntAct) [PMID 15161933, 20618440]; H2AC13 (IntAct) [PMID 15161933, 20618440].
YWHAZ interacts with H2AC15 (IntAct) [PMID 15161933, 20618440]; H2AC16 (IntAct) [PMID 15161933, 20618440]; H2AC17 (IntAct) [PMID 15161933, 20618440]; H2AX (IntAct/BioGRID) [PMID 20000738, 20618440]; H2BC18 (IntAct) [PMID 15161933]; H2BC3 (BioGRID) [PMID 27248496]; H2BC5 (IntAct) [PMID 20618440]; H3C1 (IntAct/BioGRID) [PMID 16246723, 18418070, 19766566, 25330109]; H3C10 (IntAct/BioGRID) [PMID 16246723, 18418070, 19766566, 25330109]; H3C11 (IntAct/BioGRID) [PMID 16246723, 18418070, 19766566, 25330109]; H3C12 (IntAct/BioGRID) [PMID 16246723, 18418070, 19766566, 25330109]; H3C2 (IntAct/BioGRID) [PMID 16246723, 18418070, 19766566, 25330109]; H3C3 (IntAct/BioGRID) [PMID 16246723, 18418070, 19766566, 25330109]; H3C4 (IntAct/BioGRID) [PMID 16246723, 18418070, 19766566, 25330109]; H3C6 (IntAct/BioGRID) [PMID 16246723, 18418070, 19766566, 25330109]; H3C7 (IntAct/BioGRID) [PMID 16246723, 18418070, 19766566, 25330109]; H3C8 (IntAct/BioGRID) [PMID 16246723, 18418070, 19766566, 25330109]; H4C1 (IntAct/BioGRID) [PMID 15161933, 19766566, 20618440, 27248496]; H4C11 (IntAct/BioGRID) [PMID 15161933, 19766566, 20618440, 27248496]; H4C12 (IntAct/BioGRID) [PMID 15161933, 19766566, 20618440, 27248496]; H4C13 (IntAct/BioGRID) [PMID 15161933, 19766566, 20618440, 27248496]; H4C14 (IntAct/BioGRID) [PMID 15161933, 19766566, 20618440, 27248496]; H4C15 (IntAct/BioGRID) [PMID 15161933, 19766566, 20618440, 27248496]; H4C16 (IntAct/BioGRID) [PMID 15161933, 19766566, 20618440, 27248496]; H4C2 (IntAct/BioGRID) [PMID 15161933, 19766566, 20618440, 27248496].
YWHAZ interacts with H4C3 (IntAct/BioGRID) [PMID 15161933, 19766566, 20618440, 27248496]; H4C4 (IntAct/BioGRID) [PMID 15161933, 19766566, 20618440, 27248496]; H4C5 (IntAct/BioGRID) [PMID 15161933, 19766566, 20618440, 27248496]; H4C6 (IntAct/BioGRID) [PMID 15161933, 19766566, 20618440, 27248496]; H4C8 (IntAct/BioGRID) [PMID 15161933, 19766566, 20618440, 27248496]; H4C9 (IntAct/BioGRID) [PMID 15161933, 19766566, 20618440, 27248496]; HARS1 (BioGRID) [PMID 35831314]; HAT1 (IntAct) [PMID 15161933]; HDAC2 (BioGRID) [PMID 30737378]; HDAC4 (IntAct/BioGRID/HPRD) [PMID 11486037, 11504882, 15161933, 15964851, 23752268, 27684187 and 5 more]; HDAC5 (IntAct/BioGRID) [PMID 15161933, 21081666, 23752268, 28514442, 33961781, 35271311]; HDAC6 (BioGRID) [PMID 25770209, 35676659]; HDAC7 (IntAct/BioGRID) [PMID 15161933, 20224040, 23752268, 28514442, 33961781]; HDAC9 (BioGRID) [PMID 20936779]; HECTD1 (IntAct/BioGRID) [PMID 35271311, 36931259]; HECTD4 (IntAct/BioGRID) [PMID 15161933, 28514442, 33961781]; HEXA (BioGRID) [PMID 31536960]; HEXIM1 (BioGRID) [PMID 29845934]; HIVEP1 (IntAct/BioGRID) [PMID 28514442, 33961781, 35271311]; HIVEP2 (IntAct/BioGRID) [PMID 20936779, 28514442, 33961781]; HIVEP3 (IntAct) [PMID 34341191]; HJURP (IntAct/BioGRID) [PMID 17256767, 36931259]; HMGCS2 (IntAct) [PMID 20618440]; HMGN1 (BioGRID/HPRD) [PMID 12215538]; HNF1A (BioGRID) [PMID 18160415].
YWHAZ interacts with HNRNPA1 (IntAct/BioGRID) [PMID 15161933, 25324306]; HNRNPA2B1 (IntAct) [PMID 20618440]; HNRNPC (IntAct) [PMID 15161933, 20618440]; HNRNPD (BioGRID) [PMID 26318153]; HNRNPF (IntAct) [PMID 15161933]; HNRNPH2 (IntAct) [PMID 15161933]; HNRNPK (IntAct/BioGRID) [PMID 15161933, 29530978, 31536960]; HNRNPL (IntAct/BioGRID) [PMID 17353931]; HNRNPU (IntAct) [PMID 15161933]; HNRNPUL1 (IntAct/BioGRID) [PMID 36931259]; HOMER1 (BioGRID) [PMID 35271311]; HOMEZ (IntAct/BioGRID) [PMID 28514442, 33961781]; HOXD10 (BIND) [PMID 15225635]; HPCAL1 (IntAct/BioGRID) [PMID 28514442, 33961781, 35271311]; HRNR (IntAct) [PMID 15161933]; HS6ST2 (IntAct/BioGRID) [PMID 26496610]; HSF1 (BioGRID/HPRD) [PMID 15364926, 36339263]; HSP90AA1 (IntAct/BioGRID/HPRD) [PMID 11912194, 15161933, 16049941, 31273033, 31536960, 35831314]; HSP90AB1 (IntAct/BioGRID) [PMID 15161933, 35831314]; HSPA1A (IntAct/BioGRID/HPRD) [PMID 11912194, 15324660, 16306228, 32687490]; HSPA1B (IntAct/BioGRID/HPRD) [PMID 11912194, 15324660, 16306228, 32687490]; HSPA1L (IntAct) [PMID 15161933]; HSPA4 (IntAct/BioGRID) [PMID 15161933, 35831314]; HSPA5 (IntAct/BioGRID) [PMID 15161933, 36042349]; HSPA7 (BioGRID) [PMID 15324660, 32687490].
YWHAZ interacts with HSPA8 (IntAct/BioGRID/HPRD) [PMID 15161933, 16049941, 32687490]; HSPA9 (IntAct) [PMID 15161933]; HSPB1 (IntAct/BioGRID) [PMID 15161933, 20618440, 25277244]; HSPD1 (IntAct) [PMID 15161933]; HSPH1 (IntAct) [PMID 15161933]; HUS1 (IntAct) [PMID 15161933]; HUWE1 (BioGRID) [PMID 25147182]; IARS1 (IntAct) [PMID 15161933]; IFI16 (BioGRID) [PMID 31665637]; IGF1R (BIND/IntAct/BioGRID/HPRD) [PMID 9581554, 27684187]; IKBKG (IntAct) [PMID 14743216]; IL18BP (HPRD) [PMID 9452471]; IL1B (BioGRID) [PMID 32597834]; IL9R (IntAct/BioGRID/HPRD) [PMID 10642536]; ING1 (IntAct/BioGRID/HPRD) [PMID 16581770]; INPP5A (BioGRID/HPRD) [PMID 9398266]; INPP5E (BioGRID) [PMID 35271311]; INPP5F (IntAct/BioGRID) [PMID 35271311, 36931259]; INS (BioGRID) [PMID 32457219]; IPO7 (IntAct/HPRD) [PMID 10455159, 15161933]; IPO9 (BioGRID) [PMID 35271311]; IQGAP1 (IntAct) [PMID 15161933]; IQSEC2 (BioGRID) [PMID 35271311]; IRAG2 (BioGRID) [PMID 20936779]; IRS1 (BioGRID/HPRD) [PMID 9312143, 30240640].
YWHAZ interacts with IRS2 (IntAct/BioGRID/HPRD) [PMID 9312143, 15161933, 26496610, 28514442, 33961781, 36931259]; IRS4 (IntAct/BioGRID/HPRD) [PMID 11912194, 25036637, 35271311, 36931259]; ISCU (BioGRID) [PMID 35271311]; ISOC1 (BioGRID) [PMID 22863883]; ITGA4 (BioGRID) [PMID 22623428]; ITGB2 (IntAct/BioGRID) [PMID 11700305, 18550856]; ITPRID2 (IntAct/BioGRID) [PMID 20936779, 21988832, 36931259]; IVNS1ABP (IntAct/BioGRID) [PMID 36931259]; JAKMIP1 (BioGRID) [PMID 35271311]; JCAD (BioGRID) [PMID 36931259]; JUN (IntAct) [PMID 25609649]; KANK1 (IntAct/BioGRID) [PMID 18458160]; KANK2 (BioGRID) [PMID 35271311]; KAT6A (BioGRID) [PMID 36180891]; KAT8 (BioGRID) [PMID 19766566]; KATNIP (IntAct) [PMID 26714646]; KCNK15 (HPRD) [PMID 12433946]; KCNK3 (IntAct/HPRD) [PMID 16420525, 36012204]; KCNK5 (IntAct/BioGRID) [PMID 30021884]; KCNK9 (HPRD) [PMID 12433946]; KCNQ5 (IntAct/BioGRID) [PMID 36931259]; KCTD20 (HPRD) [PMID 14676191]; KCTD9 (BioGRID) [PMID 36055981]; KDM5B (IntAct/BioGRID) [PMID 36931259]; KIAA0232 (IntAct/BioGRID) [PMID 20936779, 36931259].
YWHAZ interacts with KIAA0930 (IntAct/BioGRID/HPRD) [PMID 15324660, 17353931, 26186194, 28514442, 33961781, 35271311]; KIAA1549 (BioGRID) [PMID 15324660, 17353931, 17979178, 26496610, 27034005, 27684187 and 7 more]; KIAA1671 (IntAct/BioGRID) [PMID 36931259]; KIF11 (BioGRID) [PMID 25770209]; KIF13B (IntAct/BioGRID) [PMID 35271311, 36931259]; KIF14 (IntAct/BioGRID) [PMID 36931259]; KIF1B (IntAct/BioGRID) [PMID 28514442, 29395067, 33961781, 35271311, 36931259]; KIF1C (IntAct/BioGRID/HPRD) [PMID 10559254, 21988832, 28514442, 35271311, 36931259]; KIF23 (IntAct/BioGRID) [PMID 14676191, 15161933, 20451386, 22580824, 28514442, 31586073 and 3 more]; KIF26B (IntAct/BioGRID) [PMID 36931259]; KIF5A (IntAct/BioGRID) [PMID 28514442, 33961781, 35271311]; KIF5B (IntAct/BioGRID/HPRD) [PMID 15161933, 15324660, 17353931, 25266655, 28514442, 33961781 and 2 more]; KIF5C (IntAct/BioGRID) [PMID 28514442, 33961781]; KLC1 (IntAct/BioGRID) [PMID 17353931, 28514442, 33961781, 35271311, 36931259]; KLC2 (IntAct/BioGRID/HPRD) [PMID 15161933, 15324660, 28514442, 33961781, 35271311, 36931259]; KLC3 (IntAct/BioGRID) [PMID 15161933, 28514442, 33961781, 35271311]; KLC4 (IntAct/BioGRID/HPRD) [PMID 15324660, 17353931, 28514442, 33961781, 35271311, 36931259]; KLF11 (BioGRID) [PMID 21988832]; KLHDC2 (BioGRID) [PMID 35271311]; KLHL7 (IntAct/BioGRID) [PMID 26496610]; KMT2A (BioGRID) [PMID 36931259]; KMT5B (IntAct/BioGRID) [PMID 30021884]; KPNA1 (IntAct) [PMID 15161933]; KPNA4 (IntAct) [PMID 22810585]; KPNB1 (IntAct) [PMID 15161933].
YWHAZ interacts with KRAS (BioGRID) [PMID 27684187, 34079125, 35271311]; KRT17 (IntAct) [PMID 20618440]; KRT18 (IntAct/HPRD) [PMID 8609167, 9524113, 15314064, 19357195, 20618440]; KRT19 (IntAct) [PMID 15314064]; KRT77 (BioGRID) [PMID 36931259]; KRT8 (IntAct/BioGRID) [PMID 20618440, 36931259]; KSR1 (IntAct/BioGRID/HPRD) [PMID 9115393, 28514442, 33961781, 35271311]; KSR2 (IntAct/BioGRID) [PMID 32707033]; L1TD1 (IntAct) [PMID 25702638]; LAMC1 (IntAct/BioGRID) [PMID 36931259]; LANCL1 (IntAct) [PMID 15161933]; LARP1 (IntAct/BioGRID/HPRD) [PMID 15161933, 15324660, 17353931, 35271311, 36931259]; LARS1 (IntAct) [PMID 15161933]; LATS1 (IntAct/BioGRID) [PMID 36931259]; LATS2 (BioGRID) [PMID 28205554]; LBR (BioGRID) [PMID 35271311]; LCA5 (IntAct/BioGRID) [PMID 26638075]; LCK (IntAct/BioGRID) [PMID 10026197, 15795225, 31980649]; LCP2 (IntAct/BioGRID) [PMID 17353368, 20936779]; LDB1 (IntAct) [PMID 16959763]; LDHA (IntAct) [PMID 15161933]; LDHB (IntAct/BioGRID) [PMID 15161933, 22863883, 31536960]; LGALS1 (IntAct) [PMID 15161933]; LGALS3 (BioGRID) [PMID 31536960]; LGALS9 (BioGRID) [PMID 31995728].
YWHAZ interacts with LGR4 (BioGRID) [PMID 33961781]; LIMA1 (IntAct/BioGRID) [PMID 15161933, 36931259]; LIMK1 (IntAct/BioGRID/HPRD) [PMID 12323073, 12361576]; LMNA (IntAct/BioGRID) [PMID 15161933, 20618440, 35831314]; LMNB1 (IntAct) [PMID 15161933]; LMO7 (IntAct/BioGRID) [PMID 15161933, 35271311]; LNP1 (BioGRID) [PMID 33961781]; LNX1 (IntAct/BioGRID) [PMID 32296183]; LOXL2 (BioGRID) [PMID 31409639]; LPIN2 (BioGRID) [PMID 35271311]; LPIN3 (BioGRID) [PMID 35271311]; LRCH1 (BioGRID) [PMID 35271311]; LRFN4 (IntAct) [PMID 22677168]; LRPPRC (IntAct/BioGRID) [PMID 15161933, 36931259]; LRRK2 (IntAct/BioGRID) [PMID 20642453, 23075850, 24351927, 24510904, 24947832, 26375402 and 1 more]; LSR (IntAct/BioGRID) [PMID 36931259]; LUZP1 (IntAct/BioGRID) [PMID 36931259]; LYST (IntAct/BioGRID) [PMID 11984006, 36931259]; MACF1 (IntAct/BioGRID) [PMID 35271311, 36931259]; MACIR (IntAct/BioGRID) [PMID 28514442, 33961781, 35271311]; MADD (IntAct/BioGRID) [PMID 16959763, 20936779]; MAML2 (BioGRID) [PMID 33961781, 35271311, 36931259]; MAP2 (IntAct/BioGRID) [PMID 36931259]; MAP2K1 (IntAct/BioGRID) [PMID 17979178, 27684187, 31980649, 35271311]; MAP2K2 (IntAct/BioGRID) [PMID 31980649, 35271311].
YWHAZ interacts with MAP2K3 (BioGRID) [PMID 27684187]; MAP2K5 (IntAct/BioGRID) [PMID 20936779]; MAP3K1 (BioGRID) [PMID 35271311]; MAP3K10 (IntAct/BioGRID) [PMID 36931259]; MAP3K11 (BioGRID) [PMID 33875576]; MAP3K15 (BioGRID) [PMID 35271311]; MAP3K2 (IntAct/BioGRID) [PMID 26496610, 28514442, 32707033, 33961781, 35271311, 36736316]; MAP3K20 (IntAct/BioGRID) [PMID 21988832, 28514442, 33961781, 35271311, 36931259]; MAP3K21 (IntAct/BioGRID) [PMID 28514442, 32707033, 33961781, 35271311, 36931259]; MAP3K3 (IntAct/BioGRID/HPRD) [PMID 14743216, 28514442, 33961781, 35271311, 36736316, 36931259]; MAP3K4 (IntAct/BioGRID) [PMID 20936779]; MAP3K5 (IntAct/BioGRID/HPRD) [PMID 10411906, 15023544, 16049941, 16449798, 25852190, 29227477 and 1 more]; MAP3K9 (IntAct/BioGRID) [PMID 36931259]; MAP7 (IntAct/BioGRID) [PMID 36931259]; MAP7D1 (IntAct/BioGRID) [PMID 35271311, 36931259]; MAP7D3 (IntAct/BioGRID) [PMID 36931259]; MAPK13 (IntAct) [PMID 19135240]; MAPK7 (BioGRID) [PMID 23428871]; MAPK8 (BioGRID/HPRD) [PMID 15696159]; MAPKAP1 (IntAct/BioGRID) [PMID 35271311, 36931259]; MAPKAPK2 (BIND/BioGRID/HPRD) [PMID 12861023]; MAPKAPK5 (BioGRID) [PMID 36736316]; MAPRE1 (BioGRID) [PMID 22863883]; MAPT (BIND/IntAct/BioGRID/HPRD) [PMID 10840038, 12176984, 12551948, 15650334, 17317006, 19138662 and 7 more]; MARCKS (BioGRID) [PMID 35831314].